Organism: Rattus norvegicus
Source: Alliance of Genome Resources disease annotations
Evidence codes: IEA electronic annotation

Associated genes (2):
- Samhd1 (SAM and HD domain containing deoxynucleoside triphosphate triphosphohydrolase 1): implicated via orthology, IEA based on SAMHD1 (Hsa)
- Trex1 (three prime repair exonuclease 1): implicated via orthology, IEA based on TREX1 (Hsa)

Disease: Chilblain lupus
A cutaneous form of systemic lupus erythermatosus that is characterized by painful nodular skin lesions precipitated by variation in temperatures, has material basis in autosomal dominant inheritance of mutation in the TREX1 gene.
Identifier: DOID:0060386
Synonyms: Chilblain lupus erythematosus
Parent terms: is a cutaneous lupus erythematosus
